Organism: Mus musculus
Source: miEAA, GO Annotations indirect mature

microRNAs (16):
- mmu-miR-763
- mmu-miR-201-5p
- mmu-miR-466i-3p
- mmu-miR-3063-3p
- mmu-miR-500-3p
- mmu-miR-200c-3p
- mmu-miR-686
- mmu-miR-3076-3p
- mmu-miR-1958
- mmu-let-7b-5p
- mmu-miR-5113
- mmu-miR-1190
- mmu-miR-501-3p
- mmu-miR-200b-3p
- mmu-miR-1912-3p
- mmu-miR-429-3p

microRNA set: positive regulation of retinoic acid biosynthetic process (GO:1900054)
